UPF3A (Homo sapiens): relations recorded in curated interaction databases

UPF3A interacts with AGGF1 (IntAct/BioGRID) [PMID 28514442, 33961781]; ALB (IntAct/BioGRID) [PMID 28514442, 33961781]; ALYREF (IntAct/HPRD) [PMID 11546873, 11546874]; API5 (BioGRID) [PMID 27684187]; APOA1 (IntAct/BioGRID) [PMID 28514442, 33961781]; APP (BioGRID) [PMID 21244100, 21832049]; CA1 (IntAct/BioGRID) [PMID 28514442, 33961781]; CASC3 (IntAct/BioGRID) [PMID 16601204, 28514442, 33961781]; CBX1 (IntAct/BioGRID) [PMID 26496610]; CDK5RAP3 (IntAct/BioGRID) [PMID 28514442]; CEP43 (IntAct/BioGRID) [PMID 26496610]; DCP1A (HPRD) [PMID 12417715]; DCP2 (BioGRID) [PMID 14527413]; EIF4A3 (IntAct) [PMID 16601204]; EXOSC10 (BioGRID) [PMID 14527413]; EXOSC2 (BioGRID) [PMID 14527413]; EXOSC4 (BioGRID) [PMID 14527413]; GLI1 (BioGRID) [PMID 29449694]; GSK3B (BIND/IntAct/BioGRID/HPRD) [PMID 15231747]; HBA1 (IntAct/BioGRID) [PMID 28514442, 33961781]; HBA2 (IntAct/BioGRID) [PMID 28514442, 33961781]; HBB (IntAct/BioGRID) [PMID 11163187, 21145460, 28514442, 33961781]; HBD (IntAct/BioGRID) [PMID 28514442, 33961781]; HNRNPA1 (IntAct) [PMID 11546873]; HNRNPC (IntAct) [PMID 11546873].
UPF3A interacts with HTT (IntAct/BioGRID) [PMID 23275563]; IFITM2 (BIND/IntAct/BioGRID/HPRD) [PMID 15231747]; LONP1 (IntAct/BioGRID) [PMID 28514442]; MAGOH (IntAct) [PMID 16601204]; MYC (BioGRID) [PMID 35013218]; NXF1 (IntAct/BioGRID/HPRD) [PMID 11546873, 11546874]; PARN (BioGRID) [PMID 14527413]; PHF8 (IntAct/BioGRID) [PMID 26496610]; PIGT (IntAct/HPRD) [PMID 16169070]; RBM8A (IntAct/BioGRID/HPRD) [PMID 11546873, 11546874, 16601204, 35831314]; RNF41 (IntAct/BioGRID) [PMID 26496610]; RNPS1 (IntAct/BioGRID) [PMID 11546874, 16601204, 28514442, 35831314]; SERPINA1 (IntAct/BioGRID) [PMID 28514442]; SMG1 (IntAct/BioGRID/HPRD) [PMID 11544179, 16452507, 18256688]; SMG5 (IntAct) [PMID 16601204]; SRRM1 (IntAct/BioGRID) [PMID 11546874]; SSRP1 (BioGRID) [PMID 35271311]; STAT3 (BioGRID) [PMID 29449694]; TNKS (BioGRID) [PMID 33961781]; TOPORS (BioGRID) [PMID 17803295]; UPF1 (IntAct/DIP/BioGRID/HPRD) [PMID 11163187, 11544179, 12417715, 12723973, 16601204, 19503078]; UPF2 (IntAct/DIP/BioGRID/HPRD) [PMID 11163187, 12417715, 14527413, 16601204, 19503078, 20479275 and 1 more]; UPF3B (IntAct/DIP/BioGRID/HPRD) [PMID 12417715, 14527413, 19503078, 35831314]; WAPL (IntAct/BioGRID) [PMID 26496610]; XPO1 (BioGRID) [PMID 26673895].
UPF3A interacts with XRN1 (BioGRID) [PMID 14527413]; ZRANB1 (BioGRID) [PMID 35944360].
UPF3A is in a complex with NXF1 (CORUM) [PMID 11546874]; RBM8A (CORUM) [PMID 11546874]; RNPS1 (CORUM) [PMID 11546874]; UPF1 (CORUM) [PMID 11163187, 11546874]; UPF2 (CORUM) [PMID 11163187, 11546874]; UPF3B (CORUM) [PMID 11546874].